Gene list: BL2252 (HPS5)
Species: Homo sapiens
Database: Harmonizome dataset NURSA Protein Complexes
Set type: protein complex
Association: protein-protein complex associations by identification of protein in complex recovered using IP-MS
Measurement: protein complex by immuno-precipitation followed by mass spectrometry

Genes (107):
ACTB ACTC1 ADNP ARHGEF2 BAG3 CBX3 CCT2 CCT3 CCT4 CCT5 CDC25C CHD4 CLASP1 CLASP2 CLINT1 CLTC CNOT1 CNOT10 CNOT9 DCD DDB1 DDX21 DDX39A DDX3X DDX3Y
DDX5 EEF1A1 EEF1A2 EIF4A1 EPRS1 FBL FHL3 GAPDH GAR1 GIGYF2 GSTP1 GTF2I H2AC14 H2BC3 HNRNPK HNRNPU HPS3 HPS5 HPS6 HSP90AA1 HSP90AB1 HSP90B1 HSPA1A HSPA1B HSPA1L
HSPA5 HSPA6 HSPA8 HSPB1 IARS1 IQGAP1 LARS1 LDB2 LDHA LMNA MAD1L1 MATR3 MKI67 NOLC1 NOP2 NPM1 NUCLEOLIN NUMA1 PATL1 PCBP1 PCBP2 PDXDC1 PFKP PLOD3 PML
PPCDC PRDX4 PTBP3 RFC2 RFC4 RPL11 RPL12 RPLP0 RPLP2 RPS27A RPS4X RRM2 RUVBL1 RUVBL2 SAR1B SPAG5 STK3 TARDBP TIMP1 TKT TOP2A TOP2B TPI1 TRIM21 TRIP13
TUBA1B TUBA1C TUBA3E TUBB TUBB4B TXLNA VIM
